Organism: Mus musculus
Source: TFLink, small-scale evidence

Targets (4):
- Hes6 (hairy and enhancer of split 6): chromatin immunoprecipitation assay, inferred by curator [GTRD, ORegAnno, PAZAR, TRRUST]; PMID 17826772, 26578589, 18971253, 27924024, 29087512
- Nr2f6 (nuclear receptor subfamily 2, group F, member 6): chromatin immunoprecipitation assay, inferred by curator [GTRD, TRRUST]; PMID 16679559, 29087512, 27924024
- Pou4f3 (POU domain, class 4, transcription factor 3): inferred by curator [TRRUST]; PMID 29087512, 19908278
- Barhl1 (BarH like homeobox 1): chromatin immunoprecipitation assay, inferred by curator [GTRD, ORegAnno, PAZAR, TRRUST]; PMID 26578589, 16384683, 18971253, 27924024, 29087512

Transcription factor: Atoh1 (atonal bHLH transcription factor 1)
